dopamine neurotransmitter receptor activity, coupled via Gs
Caenorhabditis elegans, Gene Ontology annotations

Combining with the neurotransmitter dopamine and activating adenylate cyclase via coupling to Gs to initiate a change in cell activity.

Identifier: GO:0001588
Parent terms: is a dopamine neurotransmitter receptor activity
Aspect: molecular function
Evidence codes: IDA direct assay

Genes annotated directly (1):
- dop-1 (Dopamine receptor 1): enables, IDA PMID:14739932
